microRNA: gga-miR-181b-5p
Species: Gallus gallus
Database: miRDB v6.0
Method: targets predicted by MirTarget, scored from 50 to 100; a score above 80 is most likely real

Predicted targets, score 80 to 90 (174):
ABHD18, ACOT7, ACSL4, ACTA2, AGPAT5, AKIRIN2, ANGPTL5, APBA1, ARNT2, ASAP1, ASB7, ATP4B, ATRN, BANP, BIVM, BMPR1A, BRD1, BRSK1, BTBD3, C1QTNF4, CA8, CACNA1C, CACNB4, CBLB, CBX3,
CCN3, CCNJ, CD164, CD99, CERKL, CERS4, CHIC1, CHST9, CLASP1, CLOCK, CPED1, CPLX1, CREB1, CSF1R, CTBP1, CTDSPL, DENND4C, DGKE, DGKQ, DIO2, DIP2A, DLG2, DPYD, EGLN3, ELAVL4,
EMC8, EPS8, ETNK1, FAM184A, FGD4, FGFR3, G3BP2, GABRA4, GDAP1, GLS2, GLTSCR1L, GPSM1, GRIK4, GRM5, HCN2, HIC2, IDH3A, ITPK1, KANK1, KCNH8, KCNMA1, KLF6, KLHL2, KLHL29, KMT2C,
KPNA1, KPNA4, LMBRD2, LOC427545, LOC428417, LOC428851, LONP2, LRBA, LRRCC1, MAIP1, MAMDC2, MAN2A1, MAP2K5, MBLAC2, MCC, MCF2, MCL1, MCUR1, MINAR1, MKL1, MLLT3, MMP17, MTMR6, MVB12B, MYO1E,
NMT2, NT5DC3, OSBPL3, PAIP1, PAPD5, PDP2, PDZRN3, PEX5L, PGM2L1, PHTF2, PI4KA, PKD1, PLEKHA8, PLEKHJ1, PM20D2, POU2F1, PPFIA1, PPM1B, PPP3R1, PRKCA, PRKCD, PRKX, PROSER1, PTBP3, PTCHD1,
PTPRR, RAB35, RALA, RASSF8, RBM15, REL, ROCK2, RRP15, RSBN1L, SAMHD1, SCG3, SFMBT1, SIN3B, SLAIN2, SLC10A7, SLC25A14, SLC30A7, SLC35A5, SLC35E1, SLC35F5, SLITRK4, SLK, SMARCD3, SORBS1, SRPK2,
STIM2, SYNGR3, TCTE3, TDRP, TEX30, TMEM131, TMEM132B, TMEM170B, TMLHE, TNFSF4, TRIM2, TSPAN13, ULK1, UPF1, UQCRFS1, USP15, WSB1, WWC2, XKR6, YEATS4, ZBTB34, ZC3H15, ZDHHC15, ZFYVE19

Predicted targets, score 90 to 100 (157):
ADAMTS18 ADRA1A ALDH1A3 ALDH5A1 ANKRD9L AP1S3 ARFGEF2 ARSJ ASXL2 ATP1B1 BAG5 BCL10 BCLAF1 BEND3 BHLHE40 C2CD5 CAMSAP2 CARF CAT CBX7 CCNK CDYL CEP85L CFAP90 CFL2
CNKSR3 CPEB4 CPNE2 CPSF6 CREBRF CREG2 CTTNBP2NL CXCL14 DCBLD2 DCP2 DDX3X DUSP5 E2F5 E2F7 EGR1 EPC2 ESM1 ETV6 FHDC1 FIGN FNIP2 FOXI3 FOXK1 GABRA1 GABRR2
GAS2 GPC5 GPD1L GSKIP HCFC2 HECA HEPHL1 HEY2 HIPK3 HOXA1 HSPA5 INO80D IPPK KLF15 KLHL42 KRAS LANCL1 LARP4 LCLAT1 LGALSL LIG4 LIMO1 LYPD1 MAPK11 MARK1
MB21D2 MIER3 MIGA2 MKRN2 MMD MON2 MTF2 MTG2 MYBL1 NAA50 NAALADL2 NCOA2 NEXMIF NFATC2 NOVA1 NR6A1 NWD2 OGN OTUD4 PABIR2 PANK3 PBX3 PI4K2B PIK3R3 PITPNB
PITPNC1 PLCL2 PLN PNISR PNLDC1 PPIP5K2 PROM1 PROX1 PRTG RAB11FIP2 RAB8B RAD21 RALGAPB RALGPS1 RASA2 RBM33 RLF RNF169 RNF34 RP2 RPS6KA3 SACK1B SALL4 SEC24C SERTAD2
SESN3 SIK3 SIM1 SLC25A29 SLC25A36 SLC35D1 SLC35F3 SLITRK1 SMAP1 SPPL2A SRRL SSX2IP STRAP SUN1 TANGO2 TBC1D14 TCF7L2 TGFBR1 TGFBRAP1 TIMP4 TM9SF4 TMEM67 TMPO TNPO1 TRAK1
TRIAP1 TXNDC12 TXNDC5 UHMK1 UNC5D VSX1 ZNF800

Transcript models since retired from RefSeq, score 80 or more (267):
XM_015291670 XM_015290136 XM_004942633 XM_015294324 XM_015288480 XM_015281227 XM_015290009 XM_015290008 XM_015288548 XM_015288150 XM_015288509 XM_015288492 XM_015292523 XM_015286606 XM_015286178 XM_015288508 XM_015288500 XM_015276904 XM_015284429 XM_015288504 XM_015290017 XM_015290007 XM_015290952 XM_015276905 XM_015283527
XM_015279854 XM_015288496 XM_015288520 XM_004942018 XM_015288514 XM_015286558 XM_015292041 XM_015298209 XM_015287771 XM_015288511 XM_015288554 XM_015286581 XM_015291638 XM_015284481 XM_015277581 XM_015288485 XM_004936503 XM_015298047 XM_015288473 XM_015281729 XM_015288481 XM_015286601 XM_015288482 XM_015281451 XM_015281452
XM_015299882 XM_015288494 XM_015290147 XM_015286879 XM_015288491 XM_015298229 XM_015281224 XM_015278483 XM_421946 XM_015281228 XM_004939024 XM_015288484 XM_015277962 XM_015290139 XM_004941066 XM_015291362 XM_015288157 XM_015276923 XM_015288555 XM_015288487 XM_015278282 XM_015285681 XM_015280325 XM_015289373 XM_015288148
XM_015285055 XM_015284479 XM_015288147 XM_015287339 XM_015281037 XM_015276562 XM_015288499 XM_015281831 XM_015294320 XM_015278480 XM_015285680 XM_015281036 XM_015281836 XM_015279789 XM_015294536 XM_015288493 XM_015288515 XM_015298046 XM_015278481 XM_015284480 XM_015277890 XM_015294532 XM_015281832 XM_422773 XM_015276006
XM_015288177 XM_015286584 XM_015283846 XM_015289359 XM_015291664 XM_015281222 XM_015277887 XM_015281731 XM_015294245 XM_015278284 XM_004948647 XM_015288153 XM_015291647 XM_004940462 XM_015294246 XM_015281730 XM_015291624 XM_015281453 XM_015281226 XM_015288164 XM_015279796 XM_015288470 XM_015293637 XM_015289372 XM_015275735
XM_015290427 XM_015285434 XM_015279801 XM_015294033 XM_015284485 XM_015286602 XM_015290950 XM_015289467 XM_015275967 XM_015283621 XM_015299376 XM_015279802 XM_004939026 XM_004938794 XM_015286609 XM_015284547 XM_015278482 XM_015283900 XM_015290144 XM_015284478 XM_004941975 XM_015291625 XM_015279794 XM_015290014 XM_015281041
XM_015288477 XM_015284398 XM_015281038 XM_015288510 XM_015277961 XM_004947259 XM_416948 XM_015288478 XM_015281833 XM_015289938 XM_015276902 XM_015291675 XM_015288489 XM_015285679 XM_015291728 XM_015288156 XM_015288175 XM_015290018 XM_015292497 XM_015286177 XM_015288497 XM_015284475 XM_015288190 XM_015280196 XM_015278610
XM_015283526 XM_015281229 XM_015288488 XM_015278478 XM_015277891 XM_015288495 XM_015286176 XM_015290022 XM_015290011 XM_015281223 XM_015294322 XM_015283874 XM_015288472 XM_015288180 XM_015286657 XM_015292524 XM_423809 XM_015286603 XM_015290814 XM_015290140 XM_420237 XM_015298045 XM_015283877 XM_015281732 XM_015288556
XM_015290015 XM_015288471 XM_015285054 XM_015291650 XM_015290143 XM_015286633 XM_015281230 XM_015286578 XM_015284477 XM_015282897 XM_015290021 XM_015287468 XM_015283899 XM_015298048 XM_015286605 XM_015299375 XM_015274645 XM_004936550 XM_015278479 XM_015285099 XM_004939667 XM_015298231 XM_015286547 XM_004942982 XM_015274672
XM_015290012 XM_015290013 XM_015286604 XM_015288475 XM_015281838 XM_015285053 XM_015287456 XM_015288476 XM_015278614 XM_015288169 XM_015290428 XM_015282737 XM_015288490 XM_015284534 XM_015277959 XM_015284251 XM_015290145 XM_015288854 XM_015290948 XM_015275736 XM_015290016 XM_015292100 XM_015300112 XM_004935234 XM_015277955
XM_015284730 XM_015290433 XM_015293361 XM_015278958 XM_015288486 XM_015284482 XM_015288498 XM_015283878 XM_015291720 XM_015283879 XM_015278612 XM_417853 XM_425161 XM_015283288 XM_015288151 XM_015275311 XM_015288518
